Relations of Homo sapiens CCDC136 in curated interaction databases, through Pathway Commons

CCDC136 interacts with ABT1 (IntAct/BioGRID) [PMID 25416956]; ANGPT4 (BioGRID) [PMID 33961781]; AQP1 (IntAct/BioGRID) [PMID 25416956]; ASB7 (IntAct/BioGRID) [PMID 25416956, 28514442, 32296183, 33961781]; ATG14 (BioGRID) [PMID 33961781]; ATP5PO (IntAct/BioGRID) [PMID 25416956, 32296183]; ATXN1 (IntAct/BioGRID) [PMID 16713569]; BARD1 (IntAct/BioGRID) [PMID 25416956, 32296183]; BLOC1S6 (IntAct/BioGRID) [PMID 25416956, 32296183]; BYSL (IntAct/BioGRID) [PMID 25416956, 32296183]; C1orf216 (IntAct/BioGRID) [PMID 25416956]; C21orf58 (BioGRID) [PMID 32296183]; CARD9 (BioGRID) [PMID 32296183]; CBX8 (IntAct/BioGRID) [PMID 25416956, 32296183]; CCDC120 (BioGRID) [PMID 32296183]; CCDC13 (BioGRID) [PMID 32296183]; CCDC146 (IntAct/BioGRID) [PMID 25416956, 32296183]; CCDC185 (BioGRID) [PMID 32296183]; CCDC187 (BioGRID) [PMID 32296183]; CCDC6 (BioGRID) [PMID 32296183]; CCDC77 (IntAct/BioGRID) [PMID 28514442, 33961781]; CCDC85B (IntAct/BioGRID) [PMID 28514442]; CCDC85C (IntAct/BioGRID) [PMID 28514442, 33961781]; CCDC88A (IntAct/BioGRID) [PMID 28514442, 33961781]; CCHCR1 (IntAct/BioGRID) [PMID 25416956, 29892012, 32296183].
CCDC136 interacts with CDC5L (IntAct/BioGRID) [PMID 17043677, 31413325, 32296183]; CDK2AP1 (IntAct/BioGRID) [PMID 25416956, 32296183]; CEP170 (BioGRID) [PMID 33961781]; CEP57 (BioGRID) [PMID 32296183]; CEP57L1 (IntAct/BioGRID) [PMID 25416956, 32296183]; CEP95 (BioGRID) [PMID 32296183]; CFAP184 (BioGRID) [PMID 33961781]; CFH (BioGRID) [PMID 34943047]; COG5 (IntAct/BioGRID) [PMID 28514442, 33961781]; COIL (IntAct/BioGRID) [PMID 16713569]; CTTNBP2 (IntAct/BioGRID) [PMID 28514442, 33961781]; CWF19L2 (IntAct/BioGRID) [PMID 25416956]; DDX6 (BioGRID) [PMID 32296183]; DISC1 (IntAct/BioGRID) [PMID 17043677, 31413325]; DTNB (BioGRID) [PMID 32296183]; DYNC1I2 (BioGRID) [PMID 32296183]; DYNLL1 (BioGRID) [PMID 33961781]; DYNLL2 (BioGRID) [PMID 33961781]; ENKD1 (IntAct/BioGRID) [PMID 25416956, 32296183]; EXOC3 (IntAct/BioGRID) [PMID 28514442, 33961781]; FAM107A (IntAct/BioGRID) [PMID 25416956, 31515488, 32296183]; FAM161A (IntAct/BioGRID) [PMID 25416956, 32296183]; FAM161B (BioGRID) [PMID 32296183]; FAM50B (BioGRID) [PMID 32296183]; FAM90A1 (IntAct) [PMID 30886144].
CCDC136 interacts with FAM9C (BioGRID) [PMID 33961781]; FLYWCH1 (BioGRID) [PMID 32296183]; GCC2 (IntAct/BioGRID) [PMID 28514442, 33961781]; GFI1B (IntAct/BioGRID) [PMID 16713569]; HAUS1 (IntAct/BioGRID) [PMID 25416956]; HDAC4 (IntAct/BioGRID) [PMID 25416956, 32296183]; HERC2 (IntAct/BioGRID) [PMID 28514442, 33961781]; HGS (BioGRID) [PMID 26871637]; HMG20A (IntAct/BioGRID) [PMID 25416956, 32296183]; HMG20B (IntAct/BioGRID) [PMID 25416956, 32296183]; HOXB5 (BioGRID) [PMID 32296183]; ISCU (BioGRID) [PMID 32296183]; JAKMIP2 (BioGRID) [PMID 32296183]; JMY (IntAct/BioGRID) [PMID 25416956, 32296183]; JRK (BioGRID) [PMID 32296183]; KANSL1 (IntAct/BioGRID) [PMID 25416956]; KAT5 (IntAct/BioGRID) [PMID 25416956, 32296183]; KIF5B (BioGRID) [PMID 32296183]; KIFC3 (IntAct/BioGRID) [PMID 25416956]; KXD1 (IntAct/BioGRID) [PMID 28514442, 33961781]; LCA5L (BioGRID) [PMID 32296183]; LENG1 (IntAct/BioGRID) [PMID 25416956, 31515488, 32296183]; MAGEB4 (IntAct/BioGRID) [PMID 25416956, 32296183]; MBD1 (IntAct/BioGRID) [PMID 21653829]; MBD3L2 (BioGRID) [PMID 32296183].
CCDC136 interacts with MCRS1 (BioGRID) [PMID 32296183]; MFAP1 (IntAct) [PMID 30886144]; MKS1 (BioGRID) [PMID 35170427]; MOS (IntAct/BioGRID) [PMID 25416956, 32296183]; NDC80 (BioGRID) [PMID 32296183]; NDN (BioGRID) [PMID 24722188, 26871637]; NEBL (IntAct/BioGRID) [PMID 25416956, 31515488]; NEK4 (IntAct/BioGRID) [PMID 25798074]; NEK6 (BioGRID) [PMID 32296183]; NEURL4 (IntAct/BioGRID) [PMID 28514442, 33961781]; NME7 (BioGRID) [PMID 32296183]; NOP53 (BioGRID) [PMID 32296183]; ODAD3 (BioGRID) [PMID 32296183]; PDE3A (BioGRID) [PMID 33961781]; PDLIM5 (IntAct/BioGRID) [PMID 25416956, 31515488]; PIBF1 (BioGRID) [PMID 32296183]; PKN1 (BioGRID) [PMID 32296183]; PKN2 (IntAct/BioGRID) [PMID 21900206]; POGZ (BioGRID) [PMID 32296183]; PPP1R18 (IntAct/BioGRID) [PMID 25416956, 32296183]; PRPF18 (BioGRID) [PMID 32296183]; PRPF3 (BioGRID) [PMID 32296183]; PRPF31 (IntAct/BioGRID) [PMID 25416956, 25910212, 32296183]; PRR35 (BioGRID) [PMID 32296183]; PSMA1 (BioGRID) [PMID 32296183].
CCDC136 interacts with PSMC5 (BioGRID) [PMID 32296183]; PSMD9 (IntAct/BioGRID) [PMID 25416956, 31515488]; RAB33A (IntAct/BioGRID) [PMID 25416956, 32296183]; RAB33B (BioGRID) [PMID 32296183]; RALBP1 (BioGRID) [PMID 32296183]; RASAL3 (BioGRID) [PMID 32296183]; RASSF8 (BioGRID) [PMID 32296183]; RGPD5 (IntAct/BioGRID) [PMID 28514442]; RGPD6 (IntAct/BioGRID) [PMID 28514442]; SCNM1 (BioGRID) [PMID 32296183]; SDCBP (IntAct) [PMID 30886144]; SDHAF1 (BioGRID) [PMID 32296183]; SH2D4A (IntAct) [PMID 30886144]; SHFL (IntAct/BioGRID) [PMID 25416956, 32296183]; SMARCA2 (IntAct/BioGRID) [PMID 21653829]; SMARCE1 (IntAct/BioGRID) [PMID 25416956, 32296183]; STK11 (IntAct/BioGRID) [PMID 25852190]; SYCE1 (BioGRID) [PMID 33961781]; SYNC (IntAct/BioGRID) [PMID 28514442, 33961781]; SYT6 (BioGRID) [PMID 32296183]; TBRG1 (BioGRID) [PMID 25416956]; TCEA2 (IntAct/BioGRID) [PMID 25416956, 32296183]; THAP7 (BioGRID) [PMID 32296183]; TNNT1 (IntAct/BioGRID) [PMID 25416956, 32296183]; TRAF3IP3 (BioGRID) [PMID 32296183].
CCDC136 interacts with TSGA10 (IntAct/BioGRID) [PMID 30886144, 32296183]; TSGA10IP (BioGRID) [PMID 32296183]; TSPYL1 (BioGRID) [PMID 32296183]; TXLNA (IntAct/BioGRID) [PMID 25416956, 31515488, 32296183]; UBQLN4 (IntAct/BioGRID) [PMID 16713569]; UBTFL1 (BioGRID) [PMID 32296183]; USP2 (IntAct/BioGRID) [PMID 25416956, 32296183]; WT1 (IntAct/BioGRID) [PMID 27229929]; ZBTB24 (BioGRID) [PMID 32296183]; ZBTB38 (IntAct/BioGRID) [PMID 25416956]; ZBTB47 (BioGRID) [PMID 32296183]; ZC2HC1C (IntAct/BioGRID) [PMID 25416956]; ZFP1 (BioGRID) [PMID 32296183]; ZFYVE26 (BioGRID) [PMID 32296183]; ZMAT2 (IntAct) [PMID 30886144]; ZNF124 (BioGRID) [PMID 32296183]; ZNF197 (IntAct/BioGRID) [PMID 28514442, 33961781]; ZNF20 (IntAct/BioGRID) [PMID 25416956]; ZNF223 (BioGRID) [PMID 32296183]; ZNF230 (IntAct/BioGRID) [PMID 25416956, 32296183]; ZNF250 (IntAct/BioGRID) [PMID 25416956, 32296183]; ZNF264 (BioGRID) [PMID 32296183]; ZNF329 (BioGRID) [PMID 32296183]; ZNF35 (BioGRID) [PMID 32296183]; ZNF408 (BIND/IntAct/BioGRID) [PMID 15231747, 32296183].
CCDC136 interacts with ZNF417 (IntAct/BioGRID) [PMID 25416956]; ZNF440 (BioGRID) [PMID 32296183]; ZNF490 (IntAct/BioGRID) [PMID 25416956, 31515488, 32296183]; ZNF497 (BioGRID) [PMID 32296183]; ZNF564 (IntAct/BioGRID) [PMID 25416956]; ZNF572 (IntAct/BioGRID) [PMID 25416956, 32296183]; ZNF580 (BioGRID) [PMID 32296183]; ZNF581 (IntAct/BioGRID) [PMID 25416956, 31515488]; ZNF587 (IntAct/BioGRID) [PMID 25416956]; ZNF599 (BioGRID) [PMID 32296183]; ZNF648 (BioGRID) [PMID 32296183]; ZNF669 (BioGRID) [PMID 32296183]; ZNF670 (BioGRID) [PMID 32296183]; ZNF688 (BioGRID) [PMID 26871637]; ZNF696 (BioGRID) [PMID 32296183]; ZNF774 (BioGRID) [PMID 32296183]; ZNF777 (BioGRID) [PMID 32296183]; ZNF785 (BioGRID) [PMID 26871637, 32296183]; ZNF835 (BioGRID) [PMID 32296183]; ZNF837 (BioGRID) [PMID 32296183]; ZNF865 (IntAct/BioGRID) [PMID 28514442, 33961781]; ZSCAN26 (IntAct/BioGRID) [PMID 25416956, 32296183].